Gene set: synapse assembly
Species: Homo sapiens
Database: Harmonizome dataset GO Biological Process Annotations 2023
Description: The aggregation, arrangement and bonding together of a set of components to form a synapse. (Gene Ontology, GO_0007416)
Link: http://amigo.geneontology.org/amigo/term/GO_0007416
Set type: biological process
Association: gene-biological process associations from curated gene annotations
Measurement: association by literature curation

Genes (72):
ACHE, ADGRF1, ADGRL3, BDNF, CBLN4, CDH1, CDH2, CDK5, DBNL, DNER, DNM3, DRD1, DRD2, DSCAM, DVL1, FARP1, FGF13, FLRT3, FZD1, FZD5, GABRA1, GABRA2, GABRB2, GABRB3, GABRG2,
GPM6A, GRID2, HAPLN4, KIRREL3, LGI2, LRRC4, NLGN1, NLGN2, NLGN3, NLGN4X, NLGN4Y, NPAS4, NRCAM, NRXN1, NRXN2, PCDHB10, PCDHB11, PCDHB13, PCDHB14, PCDHB16, PCDHB2, PCDHB3, PCDHB4, PCDHB5, PCDHB6,
PCDHB9, PLXNB1, PLXNB2, PLXND1, POU4F1, PTEN, PTPRD, RAB29, RYK, SDK1, SDK2, SHANK2, SHANK3, SLITRK1, SLITRK6, SPOCK2, SRGAP2C, SRGAP3, WNT3A, WNT5A, WNT7A, ZDHHC2
